regulation of mitochondrial membrane permeability involved in apoptotic process
Macaca mulatta, Gene Ontology annotations

Any regulation of mitochondrial membrane permeability that is involved in apoptotic process.

Identifier: GO:1902108
Synonyms: regulation of mitochondrial membrane permeability involved in apoptotic cell death; regulation of mitochondrial membrane permeability involved in apoptotic programmed cell death; regulation of mitochondrial membrane permeability involved in programmed cell death by apoptosis; regulation of transport across mitochondrial membrane involved in apoptotic cell death; regulation of transport across mitochondrial membrane involved in apoptotic process; regulation of transport across mitochondrial membrane involved in apoptotic programmed cell death
Parent terms: is a apoptotic mitochondrial changes; is a regulation of mitochondrial membrane permeability
Child terms with annotated genes: negative regulation of mitochondrial membrane permeability involved in apoptotic process (2); positive regulation of mitochondrial membrane permeability involved in apoptotic process (6)
Aspect: biological process
Evidence codes: IEA electronic annotation

Genes annotated directly (1):
- NAIF1 (nuclear apoptosis inducing factor 1): involved in, IEA

Further genes annotated to more specific terms (8):
- RHOT1 (ras homolog family member T1)
- RHOT2 (ras homolog family member T2)
- NOL3 (nucleolar protein 3)
- VDAC2 (voltage dependent anion channel 2)
- GNB1L (G protein subunit beta 1 like)
- ACAA2 (acetyl-CoA acyltransferase 2)
- ATF2 (activating transcription factor 2)
- STPG1 (sperm tail PG-rich repeat containing 1)
